Organism: Saccharomyces cerevisiae S288C
Source: Saccharomyces Genome Database phenotype annotations

Genes whose perturbation gives this phenotype (1):
- VPS35 (retromer subunit VPS35): null, classical genetics PMID:24740878

Phenotype: metal resistance: normal (manganese(2+))
Parent terms: is a metal resistance: normal
